Organism: Homo sapiens
Source: miEAA, miRTarBase mature

microRNAs (42):
hsa-miR-23c, hsa-miR-33a-5p, hsa-miR-4662a-3p, hsa-miR-3672, hsa-miR-6819-3p, hsa-miR-3666, hsa-miR-7154-5p, hsa-miR-200c-3p, hsa-miR-183-5p, hsa-miR-8081, hsa-miR-7159-3p, hsa-miR-130b-3p, hsa-miR-195-3p, hsa-miR-5197-3p, hsa-miR-200b-3p, hsa-miR-130a-3p, hsa-miR-6843-3p, hsa-miR-6877-3p, hsa-miR-23b-3p, hsa-miR-454-3p, hsa-miR-26b-5p, hsa-miR-23a-3p, hsa-miR-1183, hsa-miR-141-3p, hsa-miR-32-5p,
hsa-miR-429, hsa-miR-6864-3p, hsa-miR-16-2-3p, hsa-miR-488-3p, hsa-miR-301b-3p, hsa-miR-130a-5p, hsa-miR-877-3p, hsa-miR-873-3p, hsa-miR-6848-3p, hsa-miR-433-3p, hsa-miR-4635, hsa-miR-301a-3p, hsa-miR-6740-3p, hsa-miR-200a-3p, hsa-miR-4295, hsa-miR-155-5p, hsa-miR-3977

microRNA set: ERBIN
